Lymphoma, Follicular
Homo sapiens, Comparative Toxicogenomics Database

Identifier: MESH:D008224

Marker or mechanism genes (14):
- ATP6AP1 (ATPase H+ transporting accessory protein 1): PMID 26691987
- ATP6V1B2 (ATPase H+ transporting V1 subunit B2): PMID 26691987
- BCL2 (BCL2 apoptosis regulator): PMID 12855623, 3287162
- CREBBP (CREB binding lysine acetyltransferase): PMID 24362818
- EBF1 (EBF transcription factor 1): PMID 24362818
- EZH2 (enhancer of zeste 2 polycomb repressive complex 2 subunit): PMID 24362818
- KDSR (3-ketodihydrosphingosine reductase): PMID 25526675
- KMT2D (lysine methyltransferase 2D): PMID 24362818
- MTHFR (methylenetetrahydrofolate reductase): PMID 16410450
- MTR (5-methyltetrahydrofolate-homocysteine methyltransferase): PMID 16410450
- MYD88 (MYD88 innate immune signal transduction adaptor): PMID 24362818
- RRAGC (Ras related GTP binding C): PMID 26691987
- TNFAIP3 (TNF alpha induced protein 3): PMID 24362818
- TYMS (thymidylate synthetase): PMID 16410450

Therapeutic target genes (1):
- IFNA2 (interferon alpha 2): PMID 12855623
